ZNF219 (zinc finger protein 219)
Homo sapiens, ChEA3 tissue library, pancreas

Content: genes co-expressed with the factor in samples of this tissue

Co-expressed genes (300):
CASKIN2, SIX5, MED25, ERF, MLLT1, RAB43, PRR12, BICRA, ZNF703, RNF44, FBXL19, RFX1, BTBD2, ZNF768, ARHGAP39, CARD10, SEMA4C, ZNF444, WDR24, IFT140, NCKAP5L, ATXN7L3, LZTS2, MAN2B1, PPP1R26,
ZNF865, SF3A2, CSNK1G2, INPPL1, CIC, LAMB2, ANKRD9, POLRMT, FBRSL1, MIER2, CACNB3, SCAF1, TCF3, CNOT12, STRN4, PRKCSH, TMEM94, CAMSAP3, DVL3, PGAP6, TBC1D10B, EPHB4, ZNF282, MEGF8, ZNF316,
LAMA5, DOT1L, ULK1, WIZ, MEX3D, NOTCH1, MAP3K11, TEAD3, CCDC120, INPP5E, ZNF710, PACS2, REXO1, ZNF574, ZNF579, MIDN, SSH3, SMARCA4, SRC, PHETA1, OTUD5, MTA1, SLC12A4, PIGQ, EGLN2,
NECTIN2, FBLIM1, KMT2B, RFNG, MBD3, MAZ, BCAR1, CHERP, EBF4, TMEM132A, DMWD, FZR1, PIP5K1C, FBRS, TOP3B, KLHL25, TRIOBP, SCAMP4, PLEKHG6, NAA60, NR2F6, ARHGEF16, AGRN, INTS1, ATN1,
ADAMTS7, EPHA1, MED16, MAP2K7, TNRC18, MOGS, HSF1, PRAG1, ZNF205, AP2A1, PATZ1, RNF31, PLEKHH3, TRAF4, DENND4B, CRTC1, MARK2, NUMA1, DOCK6, RXRA, CAPN10, PTOV1, SCRIB, SPHK2, BRAT1,
ZNF213, MMP15, ATG2A, PRR5, LRFN4, RTKN, FBXO46, EDC4, BRD3, HSPG2, CACTIN, ARHGEF17, RRBP1, TRIM11, ZNF513, ZNF646, MED15, SBF1, JUP, TMEM250, CTDSP1, MOV10, ALDH16A1, ZNF358, ATXN2L,
SACK1H, ZNF687, CLCN7, LDB1, RARA, STK11, PITPNM1, ACTMAP, AHDC1, RP5-1187M17.10, WDR81, SH3GL1, MNT, LLGL1, SNX33, FAAP100, MGRN1, PTPN23, XYLT2, HGS, NDOR1, SOX13, ANAPC2, MAP1S, NHSL3,
THBS3, CGN, DAPK3, NOTCH3, PHRF1, KIAA0930, NAB2, FLYWCH1, BRF1, AKAP17A, DHX34, PKDCC, CEP170B, SNAPC4, CDIPT, LTBP4, DGKQ, PFKL, RPAP1, CRAMP1, TTYH3, CC2D1A, RP11-958N24.1, ZDHHC8, PALM,
SEMA6C, DDX51, BCAM, NYNRIN, TSPAN14, KDM4B, KIF7, SGSH, PPIL2, CDH3, EHMT2, GRK2, HYAL2, AXIN1, CAPN15, ATP13A1, OBSL1, RAB40C, UBALD1, ABCC10, AP5B1, RNPEPL1, SPATA20, ZYX, LMF2,
SAMD1, EPN1, AGAP3, NELFB, SLC26A1, ZNF512B, E4F1, IGSF9, PLD2, PKP3, ESRP2, TRMT2A, LRRC14, MXD4, SH3BP1, MARCHF9, ZGPAT, CTB-50L17.10, HDAC7, HNF1A, LIMK1, MARK4, TRABD, DCAF15, MPST,
NEURL4, SPNS1, COQ8B, RAI1, ALG12, KMT5C, PLXNB2, ABHD17A, FKBP8, DUS1L, RP11-1212A22.1, PKD1P1, AKT1, EVI5L, ZBTB7B, ZFP36L2, PI4KAP2, SLC25A29, NPEPL1, STK25, EFEMP2, NELFA, CTBP1, LRP1, LIPE,
CDC42BPG, TEPSIN, SETD1B, LMTK3, IGSF8, MED24, EHMT1, INAVA, FIZ1, VAV2, RAB11FIP3, ADCY6, SKI, PCED1A, TRAPPC14, SHKBP1, ARHGEF18, PPP1R12C, RAVER1, PIK3C2B, PELP1, CEP131, ABL1, LRSAM1, KLC4
